# SLC7A5P2

Organism: Homo sapiens
Source: miEAA, miRTarBase mature

microRNAs (17):
- hsa-miR-26b-3p
- hsa-miR-29a-3p
- hsa-miR-29b-3p
- hsa-miR-29c-3p
- hsa-miR-374b-3p
- hsa-miR-3929
- hsa-miR-4478
- hsa-miR-4687-3p
- hsa-miR-4742-3p
- hsa-miR-496
- hsa-miR-548at-5p
- hsa-miR-561-3p
- hsa-miR-5682
- hsa-miR-585-5p
- hsa-miR-6771-3p
- hsa-miR-6804-3p
- hsa-miR-6871-3p
